Organism: Schizosaccharomyces pombe
Source: PomBase single-locus phenotype annotations

Genes whose perturbation gives this phenotype (13):
- tor1 (TORC2 serine/threonine protein kinase Tor1): tor1-T1972A (amino_acid_mutation, Not assayed or wild type, Western blot assay) PMID:24247430; tor1-I1816T (amino_acid_mutation, Not assayed or wild type, Western blot assay) PMID:24247430
- gad8 (serine/threonine protein kinase (AGC family) Gad8): gad8-S546D (amino_acid_mutation, Not assayed or wild type, microscopy) PMID:12805221; gad8-K263C (amino_acid_mutation, Not assayed or wild type, Western blot assay) PMID:33137119; gad8-K259R (amino_acid_mutation, Not assayed or wild type, Western blot assay) PMID:24247430
- pom1 (DYRK family cell polarity protein kinase Pom1): pom1-as1 (amino_acid_mutation, Not assayed or wild type, Other) PMID:24508166; pom1delta (deletion, Western blot assay) PMID:24508166
- wpl1 (WAPL family protein): wpl1delta (deletion, Western blot assay) PMID:31072933
- sty1 (mitogen-activated protein kinase Sty1): sty1-tpx1 (fusion_or_chimera, Not assayed or wild type, Other) PMID:37572670; sty1-tpx1 (fusion_or_chimera, Not assayed or wild type, Electrophoretic mobility shift assay data) PMID:37572670; sty1-tpx1-C48S (fusion_or_chimera, Not assayed or wild type, Other) PMID:37572670
- cpc2 (40S ribosomal protein RACK1): cpc2-R36D,K38E (amino_acid_mutation, Not assayed or wild type, microscopy) PMID:19625445; cpc2delta (deletion, Western blot assay) PMID:19625445
- wis1 (mitogen-activated protein kinase kinase Wis1): wis1deltaN200 (partial_amino_acid_deletion, Overexpression, Western blot assay) PMID:12181336; wis1deltaN100 (partial_amino_acid_deletion, Overexpression, Western blot assay) PMID:12181336
- mei2 (RNA-binding protein Mei2): mei2-SATA (amino_acid_mutation, Not assayed or wild type, Western blot assay) PMID:22144909
- pmp1 (dual-specificity MAP kinase phosphatase Pmp1): pmp1delta (deletion, Western blot assay) PMID:19625445
- pat1 (serine/threonine protein kinase Ran1/Pat1): pat1+ (wild_type, Overexpression, Western blot assay) PMID:9201720
- cdr2 (serine/threonine protein kinase Cdr2): cdr2-5A (amino_acid_mutation, Not assayed or wild type, Western blot assay) PMID:24508166; cdr2-(1-590)(deltaKA1) (partial_amino_acid_deletion, Overexpression, Western blot assay) PMID:36574843; cdr2+ (wild_type, Overexpression, Western blot assay) PMID:36574843; 1 more
- pyp1 (protein tyrosine phosphatase Pyp1): pyp1delta (deletion, Western blot assay) PMID:19625445
- pdk1 (serine/threonine protein kinase Ppk21/Pdk1): pdk1delta (deletion, microscopy) PMID:32023460

Further genes annotated to more specific terms (121):
- ago1 (argonaute)
- asf1 (histone H3-H4 chaperone Asf1)
- atf1 (Atf-CREB family transcription factor Atf1)
- bhd1 (folliculin bhd1)
- bub1 (protein kinase Bub1)
- ccq1 (shelterin complex HEAT repeat subunit Ccq1)
- cdc10 (DNA-binding transcription factor, MBF transcription factor complex subunit Cdc10)
- cdc13 (G2/M B-type cyclin Cdc13)
- cdc16 (two-component GAP Cdc16)
- cdc17 (ATP-dependent DNA replication ligase Cdc17)
- cdc2 (cyclin-dependent protein kinase Cdk1/Cdc2)
- cdc20 (DNA polymerase epsilon catalytic subunit Cdc20)
- cdc22 (ribonucleoside reductase large subunit Cdc22)
- cdc6 (DNA-directed DNA polymerase delta Cdc6)
- cdr1 (serine/threonine protein kinase (NIM1 family) Cdr1/Nim1)
- cds1 (replication checkpoint kinase cds1)
- cdt2 (WD repeat protein Cdt2)
- cgs2 (dual-specifity cAMP/cGMP phosphodiesterase Cgs2)
- chk1 (protein kinase Chk1)
- ckk2 (calcium/calmodulin-dependent (CaMKK) protein kinase kinase Ckk2/Ppk34)
- clp1 (Cdc14 family protein phosphatase Clp1)
- clr6 (class 1 histone deacetylase Clr6)
- cmk1 (calcium/calmodulin-dependent protein kinase Cmk1)
- coq3 (hexaprenyldihydroxybenzoate methyltransferase Coq3)
- coq7 (ubiquinone biosynthesis protein Coq7)
- csn1 (COP9/signalosome complex subunit Csn1)
- csn2 (COP9/signalosome complex subunit Csn2)
- ctp1 (CtIP family endonuclease)
- cyc1 (cytochrome c)
- cyr1 (adenylate cyclase)
- dcd1 (deoxycytidylate deaminase)
- ddb1 (protein Ddb1)
- dis2 (type 1 serine/threonine-protein phosphatase catalytic subunit Dis2)
- dna2 (DNA replication endonuclease-helicase Dna2)
- dnt1 (nucleolar protein Dnt1)
- exo1 (exonuclease I Exo1)
- fcp1 (RNA polymerase II CTD phosphatase Fcp1)
- fkh1 (FKBP-type peptidyl-prolyl cis-trans isomerase Fkh1)
- fnp1 (folliculin complex subunit fnp1)
- gtr1 (Gtr1/RagA G protein Gtr1)
- gtr2 (RagC/D GTPase Gtr2)
- hsk1 (Dbf4(Dfp1)-dependent protein kinase Hsk1)
- iml1 (GATOR1-SEACIT GTPase activating complex subunit Iml1)
- isp7 (2-oxoglutarate-Fe(2+) oxygenase superfamily protein)
- its3 (1-phosphatidylinositol-4-phosphate 5-kinase)
- kin1 (MARK/PAR-1 kinase Kin1)
- ksg1 (serine/threonine protein kinase Ksg1)
- lam2 (guanyl-nucleotide exchange factor Lam2)
- leu1 (3-isopropylmalate dehydrogenase)
- mas5 (DNAJ domain-containing protein Mas5)
- mcm4 (MCM DNA helicase complex subunit Mcm4)
- mei4 (DNA-binding forkhead transcription factor, meiotic Mei4)
- mid1 (anillin-related medial ring protein Mid1)
- mpr1 (histidine-containing response regulator phosphotransferase Mpr1)
- mrc1 (claspin)
- npr2 (Npr2/3 complex subunit Npr2)
- npr3 (Npr2/3 complex subunit Npr3)
- nrm1 (protein nrm1)
- orc1 (origin recognition complex subunit Orc1)
- pab1 (serine/threonine protein phosphatase PP2A regulatory subunit B-55 Pab1)
- par1 (serine/threonine protein phosphatase PP2A regulatory subunit B-56 Par1)
- pck2 (protein kinase C Pck2)
- pek1 (MAP kinase kinase Pek1)
- php2 (CCAAT-binding factor complex subunit Php2)
- pin1 (peptidyl-prolyl cis-trans isomerase Pin1)
- pka1 (cAMP-dependent protein kinase catalytic subunit Pka1)
- plb1 (lysophospholipase 1)
- pmk1 (MAP kinase Pmk1)
- pmt3 (small ubiquitin-like modifier pmt3)
- pnk1 (DNA kinase/phosphatase Pnk1)
- pol1 (DNA-directed DNA polymerase alpha catalytic subunit POL1)
- ppa1 (serine/threonine protein phosphatase PP2A catalytic subunit Ppa1)
- ppa2 (serine/threonine protein phosphatase PP2A catalytic subunit Ppa2)
- ppb1 (calcium-dependent serine/threonine protein phosphatase calcineurin catalytic subunit Ppb1)
- ppe1 (serine/threonine protein phosphatase PP6 catalytic subunit Ppe1)
- pph3 (serine/threonine protein phosphatase)
- ppk18 (serine/threonine protein kinase Ppk18)
- ppk32 (serine/threonine protein kinase Ppk32)
- psf3 (GINS complex subunit Psf3)
- psk1 (serine/threonine protein kinase S6K family Psk1)
- ptc1 (serine/threonine protein phosphatase PP2C catalytic subunit Ptc1)
- ptc3 (protein phosphatase PP2C catalytic subunit Ptc3)
- ptc4 (mitochondrial serine/threonine protein phosphatase PP2C catalytic subunit Ptc4)
- pyp2 (protein tyrosine phosphatase Pyp2)
- rad17 (RFC-like checkpoint protein Rad17)
- rad2 (FEN-1 endonuclease Rad2)
- rad24 (14-3-3 protein Rad24)
- rad25 (14-3-3 protein Rad25)
- rad60 (DNA repair protein, SUMO-related Rad60)
- rga4 (Rho-type GTPase-activating protein Rga4)
- rga7 (Rho-type GTPase-activating protein Rga7)
- rgf1 (RhoGEF family guanine nucleotide exchange factor Rgf1)
- rgf2 (RhoGEF for Rho1 Rgf2)
- rgf3 (RhoGEF for Rho1, Rgf3)
- rhb1 (Rheb GTPase Rhb1)
- rho1 (Rho family GTPase Rho1)
- rho2 (Rho family GTPase Rho2)
- rnc1 (RNA-binding protein Rnc1)
- rst2 (DNA-binding transcription factor, glucose starvation sensing, Rst2)
- rtt109 (histone lysine acetyltransferase Rtt109)
- ryh1 (Rab family GTPase Ryh1)
- sck2 (serine/threonine protein kinase S6K family Sck2)
- sla1 (La-motif domain-containing protein)
- spo5 (meiotic RNA-binding protein 1)
- srs2 (UvrD subfamily ATP-dependent DNA helicase)
- ssb1 (DNA replication factor A subunit Ssb1)
- ssp2 (AMP-activated serine/threonine-protein kinase catalytic subunit Ssp2)
- ssu72 (RNA polymerase II CTD phosphatase Ssu72)
- stt4 (1-phosphatidylinositol 4-kinase Stt4)
- swi1 (replication fork protection complex subunit Swi1)
- taz1 (telomere length regulator)
- tel2 (TTT co-chaperone complex LRR repeat subunit Tel2)
- top3 (DNA topoisomerase III)
- tor2 (TORC1 serine/threonine protein kinase Tor2)
- tpx1 (thioredoxin peroxidase Tpx1)
- tpz1 (telomere-protecting protein)
- tsc2 (Rheb GAP, tuberin Tsc2)
- win1 (MAP kinase kinase kinase Win1)
- wis4 (MAP kinase kinase kinase Wis4)
- ypt71 (GTPase Ypt71)
- zfs1 (zinc finger protein)

Phenotype: increased protein phosphorylation
A cellular process phenotype in which the phosphorylation of one or more specific proteins occurs to a greater extent than normal.
Identifier: FYPO:0002680
Parent terms: is a abnormal protein phosphorylation
Child terms with annotated genes: increased protein phosphorylation during vegetative growth (112); increased protein phosphorylation during nitrogen starvation (20); increased protein phosphorylation during meiosis I (3); increased protein phosphorylation during glucose starvation (6)
